L-xylulose reductase (NADPH) activity
Macaca mulatta, Gene Ontology annotations

Catalysis of the reaction: NADP+ + xylitol = L-xylulose + H+ + NADPH.

Identifier: GO:0050038
Parent terms: is a oxidoreductase activity, acting on the CH-OH group of donors, NAD or NADP as acceptor
Aspect: molecular function
Evidence codes: IBA biological aspect of ancestor; IEA electronic annotation

Genes annotated directly (1):
- DCXR (dicarbonyl and L-xylulose reductase): enables, IBA; IEA
